Secondary cell, Prostate
Homo sapiens, singleCellBase

Papers: Single-cell RNA-Seq analysis identifies a putative epithelial stem cell population in Human primary prostate cells in monolayer and organoid culture conditions
Tissue: Prostate

Markers, PMID 31317052 (2):
- LY6D (lymphocyte antigen 6 family member D)
- PSCA (prostate stem cell antigen)
